Organism: Mus musculus
Source: Alliance of Genome Resources disease annotations
Evidence codes: IEA electronic annotation

Associated genes (1):
- Cryba2 (crystallin, beta A2): implicated via orthology, IEA based on CRYBA2 (Hsa)

Disease: cataract 42
A cataract that has material basis in heterozygous mutation in the CRYBA2 gene on chromosome 2q35.
Identifier: DOID:0110237
Synonyms: CRYBA2-RELATED CONDITION
Parent terms: is a autosomal dominant disease; is a cataract
